Set: Hypopharyngeal cancer
Species: Homo sapiens
Database: Enrichr library Rare Diseases GeneRIF Gene Lists
Set type: genes associated with a disease
Resource: https://www.ncbi.nlm.nih.gov/gene/about-generif

Genes (144):
- PLAUR (plasminogen activator, urokinase receptor)
- PHLPP1 (PH domain and leucine rich repeat protein phosphatase 1)
- FHIT (fragile histidine triad diadenosine triphosphatase)
- VEGFA (vascular endothelial growth factor A)
- HLTF (helicase like transcription factor)
- CD276 (CD276 molecule)
- AKR1C3 (aldo-keto reductase family 1 member C3)
- RCAN1 (regulator of calcineurin 1)
- ERCC5 (ERCC excision repair 5, endonuclease)
- TP53 (tumor protein p53)
- CHRNA7 (cholinergic receptor nicotinic alpha 7 subunit)
- RAC1 (Rac family small GTPase 1)
- MIR181A2 (microRNA 181a-2)
- HMGB1 (high mobility group box 1)
- LGALS8 (galectin 8)
- RB1 (RB transcriptional corepressor 1)
- LGALS7B (galectin 7B)
- BMI1 (BMI1 proto-oncogene, polycomb ring finger)
- CDKN2A (cyclin dependent kinase inhibitor 2A)
- INPP5D (inositol polyphosphate-5-phosphatase D)
- VEGFC (vascular endothelial growth factor C)
- NGFR (nerve growth factor receptor)
- CENPH (centromere protein H)
- EGR1 (early growth response 1)
- PLK1 (polo like kinase 1)
- CD44 (CD44 molecule (IN blood group))
- LIMS1 (LIM zinc finger domain containing 1)
- LGALS1 (galectin 1)
- MIR21 (microRNA 21)
- MKI67 (marker of proliferation Ki-67)
- PHLPP2 (PH domain and leucine rich repeat protein phosphatase 2)
- MIR451A (microRNA 451a)
- KDM5B (lysine demethylase 5B)
- LGALS7 (galectin 7)
- SSB (small RNA binding exonuclease protection factor La)
- KCNH2 (potassium voltage-gated channel subfamily H member 2)
- MIR200B (microRNA 200b)
- AQP1 (aquaporin 1 (Colton blood group))
- ABCB1 (ATP binding cassette subfamily B member 1)
- CYP1B1 (cytochrome P450 family 1 subfamily B member 1)
- EIF4E (eukaryotic translation initiation factor 4E)
- MIR203A (microRNA 203a)
- EPHX1 (epoxide hydrolase 1)
- MIR140 (microRNA 140)
- IGFBP3 (insulin like growth factor binding protein 3)
- AKT1 (AKT serine/threonine kinase 1)
- FOXP3 (forkhead box P3)
- MAP1LC3B (microtubule associated protein 1 light chain 3 beta)
- MIF (macrophage migration inhibitory factor)
- AHSG (alpha 2-HS glycoprotein)
- TWIST1 (twist family bHLH transcription factor 1)
- DLL4 (delta like canonical Notch ligand 4)
- SOX2 (SRY-box transcription factor 2)
- HAX1 (HCLS1 associated protein X-1)
- BMP2 (bone morphogenetic protein 2)
- MMP9 (matrix metallopeptidase 9)
- GNAS (GNAS complex locus)
- BSG (basigin (Ok blood group))
- CDH1 (cadherin 1)
- BECN1 (beclin 1)
- MIR489 (microRNA 489)
- PAWR (pro-apoptotic WT1 regulator)
- CDKN1A (cyclin dependent kinase inhibitor 1A)
- ADAM10 (ADAM metallopeptidase domain 10)
- PIK3CA (phosphatidylinositol-4,5-bisphosphate 3-kinase catalytic subunit alpha)
- CDK6 (cyclin dependent kinase 6)
- TAGLN2 (transgelin 2)
- BCL2 (BCL2 apoptosis regulator)
- PTPRC (protein tyrosine phosphatase receptor type C)
- MIR504 (microRNA 504)
- ETS2 (ETS proto-oncogene 2, transcription factor)
- GSTT1 (glutathione S-transferase theta 1)
- UBE2Q2 (ubiquitin conjugating enzyme E2 Q2)
- CXCL1 (C-X-C motif chemokine ligand 1)
- CLDN1 (claudin 1)
- BIRC7 (baculoviral IAP repeat containing 7)
- ADH1C (alcohol dehydrogenase 1C (class I), gamma polypeptide)
- NME1 (NME/NM23 nucleoside diphosphate kinase 1)
- SNAI1 (snail family transcriptional repressor 1)
- HSF1 (heat shock transcription factor 1)
- MDM2 (MDM2 proto-oncogene)
- PTEN (phosphatase and tensin homolog)
- CCND1 (cyclin D1)
- PTK2 (protein tyrosine kinase 2)
- FLT4 (fms related receptor tyrosine kinase 4)
- STIM1 (stromal interaction molecule 1)
- MMP13 (matrix metallopeptidase 13)
- CDH2 (cadherin 2)
- GRK6 (G protein-coupled receptor kinase 6)
- AQP5 (aquaporin 5)
- MIR218-1 (microRNA 218-1)
- EGFR (epidermal growth factor receptor)
- MIR155 (microRNA 155)
- MUC4 (mucin 4, cell surface associated)
- MIR34A (microRNA 34a)
- GSTM1 (glutathione S-transferase mu 1)
- REG3A (regenerating family member 3 alpha)
- FOXM1 (forkhead box M1)
- SPP1 (secreted phosphoprotein 1)
- S100A9 (S100 calcium binding protein A9)
- TGFB1 (transforming growth factor beta 1)
- SPARC (secreted protein acidic and cysteine rich)
- CXCR4 (C-X-C motif chemokine receptor 4)
- AGER (advanced glycosylation end-product specific receptor)
- CYP1A1 (cytochrome P450 family 1 subfamily A member 1)
- RBBP4 (RB binding protein 4, chromatin remodeling factor)
- STAT3 (signal transducer and activator of transcription 3)
- PLAU (plasminogen activator, urokinase)
- MIR15A (microRNA 15a)
- CYP2E1 (cytochrome P450 family 2 subfamily E member 1)
- NBN (nibrin)
- PTGS2 (prostaglandin-endoperoxide synthase 2)
- ITGB1 (integrin subunit beta 1)
- UGT1A1 (UDP glucuronosyltransferase family 1 member A1)
- ITGAV (integrin subunit alpha V)
- FAS (Fas cell surface death receptor)
- NCK2 (NCK adaptor protein 2)
- STK33 (serine/threonine kinase 33)
- RELA (RELA proto-oncogene, NF-kB subunit)
- IGF1 (insulin like growth factor 1)
- PDPN (podoplanin)
- HOPX (HOP homeobox)
- CXCL12 (C-X-C motif chemokine ligand 12)
- CXCL8 (C-X-C motif chemokine ligand 8)
- STMN1 (stathmin 1)
- MTDH (metadherin)
- BCL2L2 (BCL2 like 2)
- POU5F1 (POU class 5 homeobox 1)
- UCA1 (urothelial cancer associated 1)
- MUC1 (mucin 1, cell surface associated)
- ABCG2 (ATP binding cassette subfamily G member 2 (JR blood group))
- ANO1 (anoctamin 1)
- PCNA (proliferating cell nuclear antigen)
- ALDH2 (aldehyde dehydrogenase 2 family member)
- ADH1B (alcohol dehydrogenase 1B (class I), beta polypeptide)
- VCAM1 (vascular cell adhesion molecule 1)
- XRCC3 (X-ray repair cross complementing 3)
- CYP3A4 (cytochrome P450 family 3 subfamily A member 4)
- BIRC5 (baculoviral IAP repeat containing 5)
- PTPN11 (protein tyrosine phosphatase non-receptor type 11)
- DAPK1 (death associated protein kinase 1)
- SELP (selectin P)
- MIR375 (microRNA 375)
- FASLG (Fas ligand)
